foregut-midgut junction duodenum
Mus musculus, Alliance of Genome Resources curated wild-type expression

Identifier: EMAPA:18661
Parent terms: part of foregut-midgut junction; part of duodenum
Child terms with annotated genes: duodenal papilla (2)
Aspect: anatomical structure

Genes expressed here (4):
- Gpx7 (glutathione peroxidase 7): (TS23, RNA in situ) PMID:21267068
- Akr1c6 (aldo-keto reductase family 1, member C6): (TS23, RNA in situ) PMID:21267068
- Arf4 (ARF GTPase 4): (TS23, RNA in situ) PMID:21267068
- Fhod3 (formin homology 2 domain containing 3): (TS23, RNA in situ) PMID:21267068

Further genes annotated to more specific terms (2):
- Cdh4 (cadherin 4)
- Clu (clusterin)
